Organism: Sus scrofa
Source: Gene Ontology annotations
Aspect: molecular function
Evidence codes: IEA electronic annotation

Genes annotated directly (1):
- SLC9B2 (solute carrier family 9 member B2): enables, IEA

GO term: lithium:proton antiporter activity
Enables the transfer of a solute or solutes from one side of a membrane to the other according to the reaction: Li+(in) + H+(out) = Li+(out) + H+(in).
Identifier: GO:0010348
Synonyms: lithium:hydrogen antiporter activity
Parent terms: is a metal cation:proton antiporter activity
